# proton-transporting two-sector ATPase complex

Organism: Canis lupus familiaris
Source: Gene Ontology annotations
Aspect: cellular component
Evidence codes: IEA electronic annotation

A large protein complex that catalyzes the synthesis or hydrolysis of ATP by a rotational mechanism, coupled to the transport of protons across a membrane. The complex comprises a membrane sector (F0, V0, or A0) that carries out proton transport and a cytoplasmic compartment sector (F1, V1, or A1) that catalyzes ATP synthesis or hydrolysis. Two major types have been characterized: V-type ATPases couple ATP hydrolysis to the transport of protons across a concentration gradient, whereas F-type ATPases, also known as ATP synthases, normally run in the reverse direction to utilize energy from a proton concentration or electrochemical gradient to synthesize ATP. A third type, A-type ATPases have been found in archaea, and are closely related to eukaryotic V-type ATPases but are reversible.

Genes annotated directly (2):
- ATP6V0B (ATPase H+ transporting V0 subunit b): part of, IEA
- ATP6V0C (ATPase H+ transporting V0 subunit c): part of, IEA

Further genes annotated to more specific terms (101):
- A0A8I3MA15
- A0A8I3MB71
- A0A8I3MKT0
- A0A8I3N0R2
- A0A8I3N318
- A0A8I3N496
- A0A8I3N4Z7
- A0A8I3N5P6
- A0A8I3N6N7
- A0A8I3NAN5
- A0A8I3NMI0
- A0A8I3NQ83
- A0A8I3NTN5
- A0A8I3NUP2
- A0A8I3NYX1
- A0A8I3NZZ6
- A0A8I3P208
- A0A8I3P3A2
- A0A8I3P5G0
- A0A8I3P7K9
- A0A8I3P9E7
- A0A8I3PBP9
- A0A8I3PC93
- A0A8I3PF02
- A0A8I3PFP3
- A0A8I3PM93
- A0A8I3PSX8
- A0A8I3PUD1
- A0A8I3PXG0
- A0A8I3PYV1
- A0A8I3Q3L5
- A0A8I3Q3T4
- A0A8I3Q3V2
- A0A8I3QA49
- A0A8I3RTP7
- A0A8I3RUV0
- A0A8I3RXW2
- A0A8I3RYY3
- A0A8I3RZC5
- A0A8I3RZX0
- A0A8I3S1H3
- A0A8I3S4V2
- A0A8I3SBB6
- ATP5F1A (ATP synthase F1 subunit alpha)
- ATP5F1B (ATP synthase F1 subunit beta)
- ATP5F1C (ATP synthase F1 subunit gamma)
- ATP5F1D (ATP synthase F1 subunit delta)
- ATP5F1E (ATP synthase F1 subunit epsilon)
- ATP5MC1 (ATP synthase membrane subunit c locus 1)
- ATP5MC2 (ATP synthase membrane subunit c locus 2)
- ATP5MC3 (ATP synthase membrane subunit c locus 3)
- ATP5ME (ATP synthase membrane subunit e)
- ATP5MG (ATP synthase membrane subunit g)
- ATP5MJ (ATP synthase membrane subunit j)
- ATP5MK (ATP synthase membrane subunit k)
- ATP5PF (ATP synthase peripheral stalk subunit F6)
- ATP5PO (ATP synthase peripheral stalk subunit OSCP)
- ATP6 (ATP synthase F0 subunit 6)
- ATP6AP1 (ATPase H+ transporting accessory protein 1)
- ATP6AP1L (ATPase H+ transporting accessory protein 1 like)
- ATP6AP2 (ATPase H+ transporting accessory protein 2)
- ATP6V0A1 (ATPase H+ transporting V0 subunit a1)
- ATP6V0A2 (ATPase H+ transporting V0 subunit a2)
- ATP6V0A4 (ATPase H+ transporting V0 subunit a4)
- ATP6V0D1 (ATPase H+ transporting V0 subunit d1)
- ATP6V0D2 (ATPase H+ transporting V0 subunit d2)
- ATP6V0E1 (ATPase H+ transporting V0 subunit e1)
- ATP6V1A (ATPase H+ transporting V1 subunit A)
- ATP6V1B1 (ATPase H+ transporting V1 subunit B1)
- ATP6V1B2 (ATPase H+ transporting V1 subunit B2)
- ATP6V1C1 (ATPase H+ transporting V1 subunit C1)
- ATP6V1C2 (ATPase H+ transporting V1 subunit C2)
- ATP6V1D (ATPase H+ transporting V1 subunit D)
- ATP6V1E1 (ATPase H+ transporting V1 subunit E1)
- ATP6V1E2 (ATPase H+ transporting V1 subunit E2)
- ATP6V1F (ATPase H+ transporting V1 subunit F)
- ATP6V1G1 (ATPase H+ transporting V1 subunit G1)
- ATP6V1G2 (ATPase H+ transporting V1 subunit G2)
- ATP6V1G3 (ATPase H+ transporting V1 subunit G3)
- ATP6V1H (ATPase H+ transporting V1 subunit H)
- ATP8 (ATP synthase F0 subunit 8)
- E2RHH8
- LOC100683222 (ATP synthase subunit e, mitochondrial-like)
- LOC100685007 (ATP synthase F(0) complex subunit C3, mitochondrial-like)
- LOC100855425 (ATP synthase subunit g, mitochondrial-like)
- LOC102151342 (ATP synthase subunit d, mitochondrial-like)
- LOC102152234 (V-type proton ATPase subunit e 1-like)
- LOC102154372 (ATP synthase F(0) complex subunit C2, mitochondrial-like)
- LOC102154486 (ATP synthase subunit g, mitochondrial-like)
- LOC102156136 (ATP synthase membrane subunit DAPIT, mitochondrial-like)
- LOC102156885 (ATP synthase subunit g, mitochondrial-like)
- LOC119866701 (ATP synthase subunit g, mitochondrial-like)
- LOC119867101 (ATP synthase subunit alpha, mitochondrial-like)
- LOC119872230 (ATP synthase F(0) complex subunit B1, mitochondrial)
- LOC482600 (ATP synthase subunit d, mitochondrial-like)
- LOC608048 (ATP synthase subunit f, mitochondrial-like)
- LOC610725 (ATP synthase F(0) complex subunit C1, mitochondrial-like)
- RNASEK (ribonuclease K)
- TCIRG1 (T cell immune regulator 1, ATPase H+ transporting V0 subunit a3)
- VMA12 (vacuolar ATPase assembly factor VMA12)
- VMA22 (vacuolar ATPase assembly factor VMA22)

Identifier: GO:0016469
Synonyms: hydrogen-transporting two-sector ATPase complex
Parent terms: is a membrane protein complex
Child terms with annotated genes: proton-transporting V-type ATPase complex (34); proton-transporting two-sector ATPase complex, proton-transporting domain (22); proton-transporting two-sector ATPase complex, catalytic domain (15); proton-transporting ATP synthase complex (69)
